# regulation of T cell differentiation

Organism: Homo sapiens
Source: Harmonizome dataset GO Biological Process Annotations 2023
Set type: biological process
Association: gene-biological process associations from curated gene annotations
Measurement: association by literature curation

Any process that modulates the frequency, rate or extent of T cell differentiation. (Gene Ontology, GO_0045580)

Genes (48):
ABL1 ACTB ACTL6A ACTL6B ARID1A ARID1B ARID2 BRD7 CAMK4 CCR2 CD2 CLPTM1 CRTAM FANCA GATA3 IFNA2 IFNB1 IFNL1 IL36B IL4 IL7 KAT2A MDK METTL3 PBRM1
PHF10 PRDM1 PRELID1 PSG4 RHOH SMARCA2 SMARCA4 SMARCB1 SMARCC1 SMARCC2 SMARCD1 SMARCD2 SMARCD3 SMARCE1 SOD1 SPINK5 TBX21 TCF7 XBP1 ZAP70 ZBTB1 ZMIZ1 ZNF683

Link: http://amigo.geneontology.org/amigo/term/GO_0045580
